[Clostridium] scindens ATCC 35704: curated Gene Ontology annotations
Source: UniProt-GOA
Evidence codes: IDA direct assay

bile acid catabolic process (biological process, GO:0030573)
- baiN (3-dehydro-bile acid delta(4,6)-reductase): involved in, IDA PMID:29217478

oxidoreductase activity (molecular function, GO:0016491)
- baiN: enables, IDA PMID:29217478
